ZNF512 (zinc finger protein 512)
Homo sapiens, ChEA3 tissue library, lymphatic

Content: genes co-expressed with the factor in samples of this tissue

Co-expressed genes (300):
PGAM2, RP11-508N22.9, RP11-192I24.1, PRIM2, LIAT1, RP11-69A21.2, CCDC179, RP11-206L10.8, AC007228.8, AC092835.2, RP11-643G16.4, AC131097.4, KIZ, WEE2, LRRC77P, HMGB3P20, SPDYE18, FAM238A, RIOX1, TTC36, ANOS2P, RP11-475I24.9, IDSP1, ENPP7P1, CTD-2313N18.7,
ANTXRL, ADAM6, RP1-302G2.5, MIPEPP3, WASHC2FP, FIGNL2, RP11-885B4.2, AL450992.6, SSUH2, PGBD4P3, RP11-204M4.2, CTD-2547E10.6, RP11-551L14.8, CFAP99, ZNF337, DEFB109B, CDIPTOSP, TDH, UBE2Q2P11, MS4A15, RP11-303G3.6, RP3-465N24.5, TEX21P, RP3-370M22.8, RNASE11,
RP11-128B16.5, CEP164P1, AC090958.5, BCORP1, TRIM26BP, BMS1P2, RP11-123K3.4, ZNF550, MRPS31P4, SFTA3, RP1-172N19.1, RP11-141C7.5, CASP8AP2, RP11-645C24.4, RP11-15H20.8, OR7E126P, RP11-392E22.5, AC243587.1, HMGN2P5, PARGP1, FUT4, RP4-533D7.3, RP11-248C1.3, CHFR, RPL7P42,
RPSAP41, AC068279.3, RP11-402G3.5, FGF11, ZNF718, CCL27, BMS1P7, RP11-301M17.1, RP11-346J10.2, AC005779.2, SMIM2, TSSK1B, ZNF518A, CTB-161M19.2, ANKRD62P1, AC130709.1, HCG22, ACSM5P1, NBPF1, ARMH4, RP5-1065J22.4, VPS11, STPG4, MRPS31P5, AP002884.2,
CHMP4A, TG, TRPC5OS, RP11-106M3.2, ALG1L2, OFD1P6Y, RP11-343C2.9, GS1-259H13.13, MYH7, FAM86FP, RP11-15B24.3, WASHC2EP, BMS1P3, PFN1P4, C20orf204, RP13-726E6.2, SUGT1P1, LA16C-306E5.2, SUZ12P1, RP11-111F5.5, RP11-451G4.2, SPNS1, RPL23AP53, NBPF5P, RP11-986G18.3,
FAM236A, SLC71A3P, AC006116.20, RP4-614O4.11, H2BC1, ERICH6, PAGE2B, TRDJ2, RFX4, NEURL4, HSFY2, TMEM265, CT62, AC009120.3, THTPA, CD99P1, BBOF1, RP11-141C7.2, PPP2R2D, TRGV2, RP11-73B2.6, AC007875.2, FADD, TRGV1, ZNF154,
RP3-511B24.5, NOL12, RP1-283E3.4, ANKRD18CP, ANTXRLP1, MED28P7, RASA4DP, STARD5, DCP1A, NR2E3, SAPCD1, CSPG4P11, SMURF2P1, PFN1P8, SVIL2P, NKX2-1, ZNF839, POM121L9P, H1-12P, PPP1R2B, RP11-343C2.7, KIF28P, PARG, RP11-795F19.5, ATE1OSP,
NKAPP1, RP5-937E21.8, TUBA1B, TSGA10IP, BMS1P4, CATSPERZ, ZNF596, OR7E47P, AP000304.12, CSNK1G1, LGALS17A, HAUS5, RP11-27I1.4, ENPP7P14, AC096579.13, MRPL46, AGAP13P, GS1-600G8.4, SPTLC1P1, RP11-252A24.2, GAPDHS, UBE2Q2P1, SPINK7, ERVK3-1, ENPP7P4,
CH17-478G19.2, FAM86HP, ADPRHL1, ZBTB45P1, RP11-402G3.3, CXorf51B, RP11-505K9.4, RP11-6B6.3, ATG101, MAZ, EIF4ENIF1, DEFB109D, HLA-J, BMP8A, RP11-613H2.1, ESRRAP2, SHQ1, OBI1, GNRHR, FAM90A2P, ZFTA, TRIM17, HCG27, TPTE, GLUD1P6,
MRPL35P3, PDZK1P1, SPDYE15, TUBA3C, CAPN3, NFATC3, RP11-100G15.10, ZC3H10, POLR1HASP, POLDIP2, CTD-2666L21.1, RP11-100G15.12, RP11-466F5.6, AC213203.1, TUBA3E, GFOD3P, IFT70B, MBLAC1, RP11-43F13.1, RP11-294C11.3, CTD-2104P17.1, RP11-392E22.9, LINC00680, TRBV27, FDPSP7,
CSPG4P10, UBE2Q2P2, RP11-382B18.5, NUPR2, JRK, MDP1, RPL29P23, RP11-574E24.3, PPP1R2, RP11-403F21.4, RP11-84A14.6, CROCCP2, GOLGA8M, RP11-453E17.3, KIF27, TRPM5, RP11-6L6.2, PCBP2P1, FAM238B, CST13P, AGAP7P, TRAV8-3, ZFP90, ADAM7, C16orf82,
IGHVII-44-2, KRTAP5-11, STRIP1, DNAJB13, RNY4P13, MCRIP2P1, RP11-763B22.3, PCBP2, ENPP7P2, RP11-81A22.5, SERGEF, TRGV3, CYP4F35P, CCDC150P1, RP1-37E16.12, ANXA8L1, RP11-407P15.1, AC093642.5, LMO7, PDXDC2P, CERS6, ZNF629, ENPP7P3, PLA2G15, MKRN3
